Organism: Mus musculus
Source: MSigDB 2026.2.Mm, Mammalian Phenotype Ontology

Members (6):
Cilk1 Fgf9 Hopx Nisch Tnrc6c Wnt2

Gene list: MP_ABNORMAL_LUNG_ASSOCIATED_MESENCHYME_DEVELOPMENT
abnormality in the formation of the lung tissue comprised of multiple cell types (including connective tissue, endothelial cells, lymphatics, smooth muscle cells surrounding airways and blood vessels, myofibroblasts involved in septum formation, and cartilage-forming cells in the trachea), with most cells thought to be derived from the splanchnic mesenchyme, and other cells (endothelial, smooth muscle) believed to invade the lung as it expands; lung mesenchyme is a critical determinant of the shape and size of the developing lung, the extent and patterning of epithelial branching, and the formation of the pulmonary vasculature and interstitial mesenchymal components of the adult lung
Exact source: MP:0011142
